Organism: Homo sapiens
Source: Harmonizome dataset InterPro Predicted Protein Domain Annotations
Set type: protein domain
Association: protein-protein domain associations by sequence similarity to domain signatures
Measurement: association by computational motif search

Genes (15):
- RAX (retina and anterior neural fold homeobox)
- DRGX (dorsal root ganglia homeobox)
- ARX (aristaless related homeobox)
- ALX4 (ALX homeobox 4)
- PITX2 (paired like homeodomain 2)
- PRRX2 (paired related homeobox 2)
- ALX1 (ALX homeobox 1)
- OTP (orthopedia homeobox)
- PITX3 (paired like homeodomain 3)
- PRRX1 (paired related homeobox 1)
- SHOX (SHOX homeobox)
- VSX2 (visual system homeobox 2)
- PITX1 (paired like homeodomain 1)
- SHOX2 (SHOX homeobox 2)
- DMBX1 (diencephalon/mesencephalon homeobox 1)

Set: OAR domain
Link: https://www.ebi.ac.uk/interpro/entry/IPR003654
